protoporphyrin IX BOSS
Homo sapiens, Enrichr library DSigDB

Set type: genes related to a drug: targets, kinase assay hits, perturbation signatures and literature links
Resource: http://tanlab.ucdenver.edu/DSigDB/DSigDBv1.0/

Genes (74):
- ABCG2 (ATP binding cassette subfamily G member 2 (JR blood group))
- ADRB2 (adrenoceptor beta 2)
- ARSB (arylsulfatase B)
- ATG4B (autophagy related 4B cysteine peptidase)
- ATP8A2 (ATPase phospholipid transporting 8A2)
- BCL2 (BCL2 apoptosis regulator)
- CASP3 (caspase 3)
- CASP6 (caspase 6)
- CD8A (CD8 subunit alpha)
- COX8C (cytochrome c oxidase subunit 8C)
- CTDSP1 (CTD small phosphatase 1)
- CYP1A2 (cytochrome P450 family 1 subfamily A member 2)
- DNMT1 (DNA methyltransferase 1)
- DRD3 (dopamine receptor D3)
- ESR1 (estrogen receptor 1)
- F3 (coagulation factor III, tissue factor)
- F9 (coagulation factor IX)
- FECH (ferrochelatase)
- FEN1 (flap structure-specific endonuclease 1)
- FTL (ferritin light chain)
- GNAI1 (G protein subunit alpha i1)
- GSTO1 (glutathione S-transferase omega 1)
- HBB (hemoglobin subunit beta)
- HEBP1 (heme binding protein 1)
- HMBS (hydroxymethylbilane synthase)
- HMOX1 (heme oxygenase 1)
- HMOX2 (heme oxygenase 2)
- HSP90AA1 (heat shock protein 90 alpha family class A member 1)
- IL6 (interleukin 6)
- ISYNA1 (inositol-3-phosphate synthase 1)
- KMT2A (lysine methyltransferase 2A)
- LARGE1 (LARGE xylosyl- and glucuronyltransferase 1)
- LDHA (lactate dehydrogenase A)
- MAP4K2 (mitogen-activated protein kinase kinase kinase kinase 2)
- MAPT (microtubule associated protein tau)
- MBD2 (methyl-CpG binding domain protein 2)
- MCL1 (MCL1 apoptosis regulator, BCL2 family member)
- MPO (myeloperoxidase)
- MSC (musculin)
- PADI4 (peptidyl arginine deiminase 4)
- PAFAH1B3 (platelet activating factor acetylhydrolase 1b catalytic subunit 3)
- PAFAH2 (platelet activating factor acetylhydrolase 2)
- PLA2G7 (phospholipase A2 group VII)
- PLK1 (polo like kinase 1)
- POLB (DNA polymerase beta)
- POLD4 (DNA polymerase delta 4, accessory subunit)
- POLH (DNA polymerase eta)
- POLI (DNA polymerase iota)
- POLK (DNA polymerase kappa)
- PPOX (protoporphyrinogen oxidase)
- PPP1CA (protein phosphatase 1 catalytic subunit alpha)
- PRDX2 (peroxiredoxin 2)
- PRMT1 (protein arginine methyltransferase 1)
- PSIP1 (PC4 and SRSF1 interacting protein 1)
- RGS12 (regulator of G protein signaling 12)
- RGS4 (regulator of G protein signaling 4)
- RNASEH1 (ribonuclease H1)
- ROS1 (ROS proto-oncogene 1, receptor tyrosine kinase)
- SLC7A1 (solute carrier family 7 member 1)
- SUMO1 (small ubiquitin like modifier 1)
- THRB (thyroid hormone receptor beta)
- TNF (tumor necrosis factor)
- TNNC1 (troponin C1, slow skeletal and cardiac type)
- TNNI3 (troponin I3, cardiac type)
- TNNT2 (troponin T2, cardiac type)
- TP53 (tumor protein p53)
- TRA (T cell receptor alpha locus)
- TRAPPC9 (trafficking protein particle complex subunit 9)
- UCHL5 (ubiquitin C-terminal hydrolase L5)
- UHRF1 (ubiquitin like with PHD and ring finger domains 1)
- USP1 (ubiquitin specific peptidase 1)
- VDR (vitamin D receptor)
- WRN (WRN RecQ like helicase)
- YWHAG (tyrosine 3-monooxygenase/tryptophan 5-monooxygenase activation protein gamma)
